GO term: glycerol-3-phosphate dehydrogenase (quinone) activity
Species: Canis lupus familiaris
Database: Gene Ontology annotations
Description: Catalysis of the reaction: sn-glycerol 3-phosphate + a quinone = glycerone phosphate + a quinol.
Identifier: GO:0004368
Parent terms: is a oxidoreductase activity, acting on the CH-OH group of donors, quinone or similar compound as acceptor
Aspect: molecular function
Evidence codes: IBA biological aspect of ancestor; IEA electronic annotation

Genes annotated directly (1):
- GPD2 (glycerol-3-phosphate dehydrogenase 2): enables, IEA; IBA
